ectodermal dysplasia 17 with or without limb malformations
Homo sapiens, GenCC gene-disease validity submissions

Identifier: MONDO:0979228

Genes (1):
- LEF1 (lymphoid enhancer binding factor 1): strong (autosomal dominant, PanelApp Australia) PMID:32022899 PMID:35583550; limited (autosomal recessive, PanelApp Australia) PMID:32022899 PMID:35583550; supportive (autosomal dominant, Orphanet) PMID:32022899 PMID:35583550
